photoreceptor cell maintenance
Macaca mulatta, Gene Ontology annotations

Any process preventing the degeneration of the photoreceptor, a specialized cell type that is sensitive to light.

Identifier: GO:0045494
Parent terms: is a multicellular organismal process; part of retina homeostasis
Aspect: biological process
Evidence codes: IBA biological aspect of ancestor; IEA electronic annotation; ISS sequence or structural similarity

Genes annotated directly (4):
- A0A1D5QA68: involved in, IBA; IEA
- LOC696443: involved in, IBA; IEA
- SNAP25 (synaptosome associated protein 25): involved in, ISS
- SPATA7 (spermatogenesis associated 7): involved in, IBA; IEA

Genes annotated directly: involved in, IEA (18):
ADGRV1, BBS10, CDH23, CDHR1, CIB2, CLRN1, CRB2, IQCB1, MAK, NPHP3, NXNL2, PCDH15, PROM1, SLC2A1, USH1C, USH1G, USH2A, USP45
